# LY 294002

Organism: Homo sapiens
Source: DSigDB
Evidence: Therapeutic Target Database

Inhibitor (21):
AKT2, GSK3B, PRKDC, MAPK8, MAPK1, MAPK14, PIK3CB, AKT3, MTOR, CHEK1, LCK, PIK3CG, AKT1, PRKCA, PLK1, MAPK11, MAPK12, ROCK1, RPS6KB1, SGK1, PIK3CD

Drug s (1):
PIK3CG
